# TG(20:5(5Z,8Z,11Z,14Z,17Z)/18:0/22:5(7Z,10Z,13Z,16Z,19Z))

Organism: Homo sapiens
Source: Harmonizome dataset HMDB Metabolites of Enzymes
Set type: metabolite
Association: protein-metabolite associations by manual literature curation
Measurement: association by literature curation

Genes (34):
DGAT1, MGLL, MOGAT3, CPT2, LIPC, APOA5, CPT1A, MTTP, DGAT2, PNPLA4, APOC3, APOE, CES1, PNLIPRP1, PLB1, APOB, APOA1, P4HB, SLC27A1, LPL, CD36, LIPG, CETP, PNLIP, LIPA,
LIPE, MOGAT1, PNPLA3, LIPF, MOGAT2, CPT1B, APOA4, CEL, PNLIPRP2

Link: http://www.hmdb.ca/metabolites/HMDB55698
